microRNA set: IRES-dependent viral translational initiation (GO:0075522)
Species: Mus musculus
Database: miEAA, GO Annotations indirect mature

microRNAs (13):
mmu-miR-1192, mmu-miR-124-3p, mmu-miR-15a-5p, mmu-miR-3097-3p, mmu-miR-3470a, mmu-miR-3470b, mmu-miR-452-3p, mmu-miR-495-3p, mmu-miR-669a-3-3p, mmu-miR-669a-3p, mmu-miR-669o-3p, mmu-miR-717, mmu-miR-878-3p
